Organism: Arabidopsis thaliana
Source: AGRIS AtRegNet

Confirmed direct targets, activated, PMID 26076231 (2):
NCED3, NCED5

Confirmed direct targets, activated, PMID 26143252 (1):
- SFR6 (sensitive to freezing 6)

Transcription factor: WRKY33 (AT2G38470)
